Gene set: Cadherin-like
Species: Homo sapiens
Database: Harmonizome dataset InterPro Predicted Protein Domain Annotations
Link: https://www.ebi.ac.uk/interpro/entry/IPR015919
Set type: protein domain
Association: protein-protein domain associations by sequence similarity to domain signatures
Measurement: association by computational motif search

Genes (116):
- CDH1 (cadherin 1)
- CDH10 (cadherin 10)
- CDH11 (cadherin 11)
- CDH12 (cadherin 12)
- CDH13 (cadherin 13)
- CDH15 (cadherin 15)
- CDH16 (cadherin 16)
- CDH17 (cadherin 17)
- CDH18 (cadherin 18)
- CDH19 (cadherin 19)
- CDH2 (cadherin 2)
- CDH20 (cadherin 20)
- CDH22 (cadherin 22)
- CDH23 (cadherin related 23)
- CDH24 (cadherin 24)
- CDH26 (cadherin 26)
- CDH3 (cadherin 3)
- CDH4 (cadherin 4)
- CDH5 (cadherin 5)
- CDH6 (cadherin 6)
- CDH7 (cadherin 7)
- CDH8 (cadherin 8)
- CDH9 (cadherin 9)
- CDHR1 (cadherin related family member 1)
- CDHR2 (cadherin related family member 2)
- CDHR3 (cadherin related family member 3)
- CDHR4 (cadherin related family member 4)
- CDHR5 (cadherin related family member 5)
- CELSR1 (cadherin EGF LAG seven-pass G-type receptor 1)
- CELSR2 (cadherin EGF LAG seven-pass G-type receptor 2)
- CELSR3 (cadherin EGF LAG seven-pass G-type receptor 3)
- CLSTN1 (calsyntenin 1)
- CLSTN2 (calsyntenin 2)
- CLSTN3 (calsyntenin 3)
- DAG1 (dystroglycan 1)
- DCHS1 (dachsous cadherin-related 1)
- DCHS2 (dachsous cadherin-related 2)
- DSC1 (desmocollin 1)
- DSC2 (desmocollin 2)
- DSC3 (desmocollin 3)
- DSG1 (desmoglein 1)
- DSG2 (desmoglein 2)
- DSG3 (desmoglein 3)
- DSG4 (desmoglein 4)
- FAT1 (FAT atypical cadherin 1)
- FAT2 (FAT atypical cadherin 2)
- FAT3 (FAT atypical cadherin 3)
- FAT4 (FAT atypical cadherin 4)
- PCDH1 (protocadherin 1)
- PCDH10 (protocadherin 10)
- PCDH11X (protocadherin 11 X-linked)
- PCDH11Y (protocadherin 11 Y-linked)
- PCDH12 (protocadherin 12)
- PCDH15 (protocadherin related 15)
- PCDH17 (protocadherin 17)
- PCDH18 (protocadherin 18)
- PCDH19 (protocadherin 19)
- PCDH20 (protocadherin 20)
- PCDH7 (protocadherin 7)
- PCDH8 (protocadherin 8)
- PCDH9 (protocadherin 9)
- PCDHA1 (protocadherin alpha 1)
- PCDHA10 (protocadherin alpha 10)
- PCDHA11 (protocadherin alpha 11)
- PCDHA12 (protocadherin alpha 12)
- PCDHA13 (protocadherin alpha 13)
- PCDHA2 (protocadherin alpha 2)
- PCDHA3 (protocadherin alpha 3)
- PCDHA4 (protocadherin alpha 4)
- PCDHA5 (protocadherin alpha 5)
- PCDHA6 (protocadherin alpha 6)
- PCDHA7 (protocadherin alpha 7)
- PCDHA8 (protocadherin alpha 8)
- PCDHA9 (protocadherin alpha 9)
- PCDHAC1 (protocadherin alpha subfamily C, 1)
- PCDHAC2 (protocadherin alpha subfamily C, 2)
- PCDHB1 (protocadherin beta 1)
- PCDHB10 (protocadherin beta 10)
- PCDHB11 (protocadherin beta 11)
- PCDHB12 (protocadherin beta 12)
- PCDHB13 (protocadherin beta 13)
- PCDHB14 (protocadherin beta 14)
- PCDHB15 (protocadherin beta 15)
- PCDHB16 (protocadherin beta 16)
- PCDHB2 (protocadherin beta 2)
- PCDHB3 (protocadherin beta 3)
- PCDHB4 (protocadherin beta 4)
- PCDHB5 (protocadherin beta 5)
- PCDHB6 (protocadherin beta 6)
- PCDHB7 (protocadherin beta 7)
- PCDHB8 (protocadherin beta 8)
- PCDHB9 (protocadherin beta 9)
- PCDHGA1 (protocadherin gamma subfamily A, 1)
- PCDHGA10 (protocadherin gamma subfamily A, 10)
- PCDHGA11 (protocadherin gamma subfamily A, 11)
- PCDHGA12 (protocadherin gamma subfamily A, 12)
- PCDHGA2 (protocadherin gamma subfamily A, 2)
- PCDHGA3 (protocadherin gamma subfamily A, 3)
- PCDHGA4 (protocadherin gamma subfamily A, 4)
- PCDHGA5 (protocadherin gamma subfamily A, 5)
- PCDHGA6 (protocadherin gamma subfamily A, 6)
- PCDHGA7 (protocadherin gamma subfamily A, 7)
- PCDHGA8 (protocadherin gamma subfamily A, 8)
- PCDHGA9 (protocadherin gamma subfamily A, 9)
- PCDHGB1 (protocadherin gamma subfamily B, 1)
- PCDHGB2 (protocadherin gamma subfamily B, 2)
- PCDHGB3 (protocadherin gamma subfamily B, 3)
- PCDHGB4 (protocadherin gamma subfamily B, 4)
- PCDHGB5 (protocadherin gamma subfamily B, 5)
- PCDHGB6 (protocadherin gamma subfamily B, 6)
- PCDHGB7 (protocadherin gamma subfamily B, 7)
- PCDHGC3 (protocadherin gamma subfamily C, 3)
- PCDHGC4 (protocadherin gamma subfamily C, 4)
- PCDHGC5 (protocadherin gamma subfamily C, 5)
- RET (ret proto-oncogene)
- SGCA (sarcoglycan alpha)
